Organism: Homo sapiens
Source: Gene Ontology annotations
Aspect: biological process
Evidence codes: IEA electronic annotation

Genes annotated directly (1):
- NPPC (natriuretic peptide C): involved in, IEA

Further genes annotated to more specific terms (266):
ABAT, ACAA2, ADA, ADAM15, ADAM17, ADAM8, ADO, ADORA1, ADSL, AGTRAP, AIFM1, AJUBA, AK4, ALAD, ALAS1, ALAS2, ALKBH5, ANG, ANGPT2, ANGPT4, ANGPTL4, ANKRD1, APAF1, AQP1, AQP3,
ARNT, ARNT2, ASCL2, ATF2, ATF4, ATP1B1, BAD, BBC3, BECN1, BIRC2, BMP2, BMP7, BNIP1, BNIP3, BNIP3L, CA3, CA9, CAPN2, CASP3, CASP9, CASR, CAT, CAV1, CAV3, CBFA2T3,
CBL, CBS, CCNA2, CCNB1, CCND1, CD24, CD38, CFLAR, CHRNA4, CHRNA7, CHRNB2, CIAO3, CITED2, CLCA1, CLDN3, COXFA4L2, CPEB1, CPEB2, CPEB4, CPT1A, CREB1, CXCL12, CXCR4, CYBA, CYBB,
CYGB, CYP1A1, DDIT4, DDR2, DIO3, DNMT3A, DPP4, DRAM1, DRD2, E2F1, EDN1, EEF2K, EGLN1, EGLN2, EGLN3, EGR1, ENDOG, ENG, EP300, EPAS1, EPO, ERCC2, ERO1A, F7, FABP1,
FAM162A, FGFR2, FIS1, FMN2, FOS, FUNDC1, GATA6, GRIA1, HIF1A, HILPDA, HIPK2, HMOX2, HP1BP3, HSD11B2, HSP90AA1, HSP90B1, HYOU1, INHBA, IRAK1, ITGA2, ITPR1, ITPR2, JUND, KCNA5, KCND2,
KCNK2, KCNK3, KCNMA1, LCN2, LEP, LIMD1, LMNA, LONP1, LOXL2, LTA, MALAT1, MAP1LC3A, MAP3K7, MDM2, MDM4, MGARP, MIR106B, MIR140, MIR146A, MIR17, MIR20A, MIR210, MIR214, MIR223, MIR34A,
MIR448, MLST8, MMP14, MMP2, MPL, MSTN, MT-CO1, MT-CO2, MT-ND2, MT-ND4, MT-ND5, MT3, MTHFR, MTOR, MYB, MYC, MYOCD, NDRG1, NF1, NFE2L2, NGB, NKX3-1, NONO, NOP53, NOS1,
NOTCH1, NPEPPS, NPPA, OPRD1, P4HB, PAK1, PDK1, PDK3, PDLIM1, PENK, PGF, PGK1, PICK1, PIN1, PINK1, PKLR, PLEKHN1, PLOD1, PLOD2, PMAIP1, PML, POSTN, PPARA, PPARG, PRKAA1,
PSEN2, PTGIS, PTGS2, PTPN1, RAD21, REST, RGCC, RORA, RPTOR, RTN4, RYR1, RYR2, S100B, SCN2A, SFRP1, SIRT1, SIRT2, SIRT4, SLC11A2, SLC29A1, SLC2A1, SLC2A4, SLC6A4, SLC8A3, SLC9A1,
SMAD3, SMAD4, SOD2, SRF, STAT3, STC1, STC2, STUB1, SUV39H1, SUV39H2, TBL2, TERT, TFAM, TFRC, TGFB1, TGFB2, TGFB3, TGFBR3, TH, THBS1, TIGAR, TM9SF4, TNF, TP53, TREM2,
TRPV4, TSC1, TWIST1, UBQLN1, UCN3, UCP2, UCP3, USF1, VCAM1, VEGFA, VEGFB, VEGFC, VEGFD, VHL, WTIP, ZFP36L1

GO term: response to decreased oxygen levels
Any process that results in a change in state or activity of a cell or an organism (in terms of movement, secretion, enzyme production, gene expression, etc.) as a result of a stimulus reflecting a decline in the level of oxygen.
Identifier: GO:0036293
Synonyms: response to lowered oxygen levels
Parent terms: is a response to oxygen levels
Child terms with annotated genes: response to hypoxia (260); response to anoxia (1); cellular response to decreased oxygen levels (140); response to oxygen-glucose deprivation (7)
